Organism: Homo sapiens
Source: Harmonizome dataset CCLE Cell Line Gene Mutation Profiles
Set type: cell line
Association: gene-cell line associations by mutation of gene in cell line
Measurement: gene mutation by hybrid capture sequencing

Genes (202):
AAK1, ABCA3, ACACB, ADAM17, ADAM22, ADAM28, ADAM29, ADAMTS20, ADAMTSL3, ADGRG4, AKAP12, AKAP6, APAF1, ARHGEF10, ATR, BCR, BMPR2, CAMK1G, CAMK2D, CAMK4, CASP7, CASP9, CDC42BPA, CDH11, CDH2,
CDKL4, CHD1, CLTCL1, CNTN1, CNTN5, CNTN6, CRP, CSMD3, CTNNA2, CTTN, CUBN, CXCR4, CYLD, DACH1, DCLK1, DCLK2, DDR1, DGKB, DICER1, EDN1, EP300, EPHA6, EPHA7, EPHB1, EPHB6,
ERBB3, ERN2, ETV1, EWSR1, FAS, FLI1, FLT1, FN1, FOXP1, GHR, GOLGA5, GRAMD1B, GRIA3, GRIN2A, GRK7, GUCY1A2, GUCY2D, HASPIN, HCK, HIF1A, HNF1A, HNRNPH1, IL1RAP, IL21R, ILK,
INPP4B, IRS1, ITIH6, ITPR2, JAG2, KALRN, KAT6B, KCNH2, KLK7, KMT2C, KRAS, LAMA1, LATS2, LEMD1, LGR5, LMO2, LNX2, LRP1B, LRP2, LZTR1, MAGEB16, MAML2, MAML3, MAP3K1, MAP3K2,
MAP3K4, MAP4K4, MAPK10, MAPKAPK3, MARK1, MCM3AP-AS1, MCM4, MET, MKRN3, MLLT3, MMP9, MSH3, MST1R, MTUS2, MYH1, MYH10, MYO18B, NAV3, NCAM1, NCOA2, NCOA3, NEK2, NF1, NFATC1, NFIA,
NKD2, NLK, NLRP1, NLRP3, NLRP6, NPAP1, NPR1, NR1H2, NSD1, NTRK2, NUMA1, NUP153, PAX3, PAX5, PDE4DIP, PDGFRA, PDK1, PDZRN4, PEX5L, PGR, PHF3, PIK3C2G, PIK3R4, PINK1, PKHD1,
PLCG2, PLD1, PLK4, PMS1, POMK, PPP1R3A, PRKAR1B, PRKDC, PTCH2, PTEN, PTK2, PTPRU, RANBP17, RAP1GDS1, RBL2, RBPJ, RECQL4, RET, RIPK2, ROBO1, RPS6KA2, RPTOR, SCYL2, SERPINB4, SIK2,
SLCO4A1, SNX19, STK24, STK31, STK33, SULF2, TAF1, TAOK1, TCL6, TENM1, TG, TGFB2, TLE1, TMPRSS2, TNRC6B, TP53, TPR, TRPM8, TTBK1, TTN, UBE3B, ULK3, VEGFC, VPS13B, ZMYND10,
ZNF423, ZNF521

Gene list: NCIH1339
cell line derived from lung (Cancer Cell Line Encyclopedia)
